# protein transport (GO:0015031)

Organism: Danio rerio
Source: FishEnrichr library GO Biological Process 2018
Set type: genes annotated to a Gene Ontology biological process

Genes (51):
si:ch211-255i20, si:dkey-102f14, tbc1d25, stx19, sar1ab, stx10, tbc1d14, tbc1d10ab, arf2b, napab, stx12, nup50, arl14, golph3, pick1, stx17, rab18b, sec31a, copz2, rab6bb, rab21, rab5b, stx16, arf2a, napbb,
rab39bb, stx12l, rab5aa, lrsam1, copz1, snx17, tbc1d15, rab5ab, napaa, rab18a, tbc1d10aa, tmed9, LOC100330257, tbc1d2b, ramp2, tbc1d17, stx11b, arf3b, tbc1d16, arf3a, rab5c, napba, sec31b, rab6ba, adprh,
stx11a
